Organism: Saccharomyces cerevisiae S288C
Source: Gene Ontology annotations
Aspect: molecular function
Evidence codes: IDA direct assay; IEA electronic annotation

Genes annotated directly (6):
- ARI1: enables, IDA PMID:19016485; IDA PMID:19577617
- IRC24 (sepiapterin reductase family protein IRC24): enables, IEA
- ORA1 (oxidoreductase): enables, IDA PMID:18630881
- GRE2 (methylglyoxal reductase (NADPH-dependent) GRE2): enables, IEA
- YGL039W: enables, IDA PMID:18630881; IDA PMID:19016485
- YPR1: enables, IDA PMID:19016485

GO term: carbonyl reductase (NADPH) activity
Catalysis of the reaction: a secondary alcohol + NADP+ = a ketone + H+ + NADPH.
Identifier: GO:0004090
Parent terms: is a alcohol dehydrogenase (NADP+) activity
